Organism: Homo sapiens
Source: Gene Ontology annotations
Aspect: biological process
Evidence codes: IBA biological aspect of ancestor; IDA direct assay

Genes annotated directly (2):
- SART1 (spliceosome associated factor 1, recruiter of U4/U6.U5 tri-snRNP): involved in, IDA PMID:10209962
- TNFSF9 (TNF superfamily member 9): involved in, IBA

GO term: positive regulation of cytotoxic T cell differentiation
Any process that activates or increases the frequency, rate or extent of cytotoxic T cell differentiation.
Identifier: GO:0045585
Synonyms: positive regulation of cytotoxic T lymphocyte differentiation; positive regulation of cytotoxic T-cell differentiation; positive regulation of cytotoxic T-lymphocyte differentiation; up regulation of cytotoxic T cell differentiation; up-regulation of cytotoxic T cell differentiation; upregulation of cytotoxic T cell differentiation
Parent terms: is a positive regulation of T cell differentiation; is a regulation of cytotoxic T cell differentiation
Regulates: positively regulates cytotoxic T cell differentiation
